# URYVL

Organism: Caenorhabditis elegans
Source: WormBase anatomy annotations

Neuron, presynaptic in ring, ending in head

Genes expressed here (16):
- dkf-2 (Serine/threonine-protein kinase dkf-2): WBPaper00035080
- eat-4 (Major facilitator superfamily (MFS) profile domain-containing protein;putative vesicular glutamate transporter eat-4): WBPaper00044482; WBPaper00060815
- exc-7 (RRM domain-containing protein): WBPaper00058767
- glr-1 (Glutamate receptor 1): WBPaper00004567; WBPaper00002308; WBPaper00002309; 1 more
- glr-4 (GLutamate Receptor family (AMPA)): WBPaper00004567; WBPaper00060815
- glr-5 (GLutamate Receptor family (AMPA)): WBPaper00004567
- lgc-53 (Neur_chan_memb domain-containing protein): WBPaper00050525
- lin-41 (Protein lin-41): WBPaper00061922
- pdfr-1 (Calcitonin receptor-like protein 1): WBPaper00041718
- ser-1 (G-protein coupled receptors family 1 profile domain-containing protein): WBPaper00029300
- tax-2 (Cyclic nucleotide-binding domain-containing protein): uncertain, WBPaper00060815
- tol-1 (TIR domain-containing protein): WBPaper00004692; WBPaper00048436; WBPaper00060815
- unc-103 (Cyclic nucleotide-binding domain-containing protein;Potassium voltage-gated channel unc-103): WBPaper00027020
- unc-47 (Vesicular GABA transporter): uncertain, WBPaper00050266
- unc-86 (Transcription factor unc-86): WBPaper00001357; WBPaper00060123; WBPaper00060815
- vab-3 (Paired box protein 6 homolog): WBPaper00044482

Genes expressed here: WBPaper00060123 (20):
ceh-100 ceh-18 ceh-21 ceh-30 ceh-32 ceh-38 ceh-39 ceh-41 ceh-44 ceh-48 ceh-58 ceh-63 ceh-74 ceh-82 ceh-88 ceh-89 lim-7 nsy-7 pros-1 zfh-2

Genes expressed here: WBPaper00060815 (7):
pdf-1, srh-15, acc-2, dop-3, ocr-2, acr-5, flp-8

Identifier: WBbt:0004920
Parent terms: is a URY; is a head neuron; part of anterior ganglion (post)
